Organism: Homo sapiens
Source: miEAA, GO Annotations indirect mature

microRNAs (12):
hsa-miR-135b-3p, hsa-miR-222-3p, hsa-miR-4438, hsa-miR-3674, hsa-miR-3929, hsa-miR-26b-5p, hsa-miR-92a-3p, hsa-miR-4478, hsa-miR-92b-3p, hsa-miR-6806-5p, hsa-miR-5680, hsa-miR-203a-3p

microRNA set: positive regulation of L-dopa biosynthetic process (GO:1903197)
